GO term: stretch-activated, monoatomic cation-selective, calcium channel activity
Species: Macaca mulatta
Database: Gene Ontology annotations
Description: Enables the transmembrane transfer of a calcium ion by a channel that opens in response to a mechanical stress in the form of stretching.
Identifier: GO:0015275
Parent terms: is a calcium channel activity; is a mechanosensitive monoatomic cation channel activity
Aspect: molecular function
Evidence codes: IEA electronic annotation

Genes annotated directly (1):
- TRPV4 (transient receptor potential cation channel subfamily V member 4): enables, IEA
